Organism: Mus musculus
Source: Enrichr library Allen Brain Atlas 10x scRNA 2021
Set type: marker genes of a cell type
Resource: https://portal.brain-map.org/

Up-regulated or higher (25):
Slc16a1 Eef1b2 Lrig2 Nckap5 Tspan9 Tle3 Fam234b Rspo3 Map2k6 Slitrk1 Lcorl Slc50a1 Rps15a Snrpn Slc44a1 Atp5f1c Pole4 Phip Eif3e Ksr1 Blcap Jun Ndn Fosl2 Rps18-ps6

Down-regulated or lower (7):
Asap1, Edil3, Nsg1, Robo2, Rtl8a, Spock1, Tmeff2

Gene list: Mouse 275 CA1-ProS
